# EIF2B1

Organism: Homo sapiens
Source: Harmonizome dataset Pathway Commons Protein-Protein Interactions
Set type: interacting protein
Association: protein-protein associations from low-throughput or high-throughput protein-protein interaction data
Measurement: association by data aggregation

eukaryotic translation initiation factor 2B, subunit 1 alpha, 26kDa. This gene encodes one of five subunits of eukaryotic translation initiation factor 2B (EIF2B), a GTP exchange factor for eukaryotic initiation factor 2 and an essential regulator for protein synthesis. Mutations in this gene and the genes encoding other EIF2B subunits have been associated with leukoencephalopathy with vanishing white matter. [provided by RefSeq, Oct 2009] (NCBI Entrez Gene Database, 1967)

Genes (542):
PPP1R9B PPM1A NCAPG FUS SEL1L UBC ATP6V1D DNM2 ZWILCH PDCD6IP VTA1 HOOK1 PPP1CA RHOT1 SEPTIN7 RINT1 PSEN1 GLYR1 MCC VPS33A RPL13 NSF PITPNB PLEKHG3 PDCD6
TAP1 HNF4A RAB3GAP1 ATG7 GNAS GNB1 EEF1A1 PLEK2 ZW10 RAB5C HLA-C XPO4 VIPAS39 PGAM5 BET1 RAPGEF4 TUBA1A KIF4A SPTBN1 DIAPH1 RPL23 VPS35 RASL11A ARF4 RAB1A
EHD4 CHD4 TXLNG DOCK6 HCFC1 PDS5A RSU1 RPS6KA5 GSK3B ANXA2 DUSP3 VPS52 EXOC7 ANKRD11 ADRA2A BIN1 CTNNB1 STX18 UCHL3 STARD5 CDC42BPB RHEB BAZ1A PDIA4 GBF1
ANXA9 PLA2G4A TUBA1C ABR FLNB RAB13 SYNJ2BP PITPNA RAB18 PLEKHA2 MOSPD2 ATP6V1G1 DCTN3 MYH9 LRP10 GOLIM4 PHB1 PLIN3 RBX1 DIDO1 KIF20B CNPY3 ACOT11 WASF2 BCCIP
ARCN1 SGK3 SCFD2 MYOF CLTC PIN1 DNMBP BLOC1S6 SEPTIN10 AP1M2 RPL10A MAPK8 LRCH4 CCT4 SMC1A CCT8 RAP1A STX5 PIK3C2B STX3 TRIM24 CDK5 HSPA5 RAB10 CPNE1
GDI2 MAPK14 PRKAG1 IPCEF1 TBC1D4 LGMN EHD1 RAP1GDS1 ANXA5 VPS33B TP53BP2 OSBP KIF2A AIDA PPP4R3A TUBB VPS36 CKAP5 PRKAR2A ULK3 IQGAP1 KIFC1 PLS1 DDX3Y GOSR2
ERLIN1 LMO7 TOM1 CAB39 RACGAP1 ADRA2C COPG1 GPRC5A VPS29 USP9X RABL6 ATP6V1C2 PTK2 SNX14 MAPK3 NUP50 EXOC3 TSGA10 COG3 GNA11 DGKQ PDS5B SMAD2 CHMP2A COPB2
RALB VPS25 RAB14 EXOC1 CACYBP EIPR1 MARK2 COG4 ERGIC1 KLC1 CCND1 ADRA2B SMC4 CNN2 BCAP29 DST EIF2D STAMBPL1 DOCK5 RPL5 EEF1A1P5 KLC4 RAB35 XPO5 RIMS1
FLOT1 RIF1 PRKDC TLN1 ATP6V1E1 USH1C SNPH ARL8A EIF2B5 ACAP2 MAPK8IP3 EIF5A2 STXBP2 MYL6 MRPL4 FRMPD3 GNAI1 EPHA2 FGD4 SEC31A JAK1 STAG1 TRAPPC3 NRAS EIF2B2
MAPK7 SKP1 EIF2B4 MRPS27 CHMP1A GAA TJP1 MCM2 SYNE2 RAB19 VPS26A RAP2B MAD2L1 TFG EXOC6 EZR AP3D1 SEC23A ZFYVE1 RAB7A EXOC5 NUDC PPP1CB COPB1 PPP1R7
RAB9A DOCK1 WASL SDF4 CDK1 CEP55 GNAI2 GOLPH3 RTN3 CCT5 DCC HSPA1B CHMP1B EPS8L3 EPB41L2 SEPTIN8 ARHGAP8 RPS24 TXLNA COPZ1 VPS53 SMC2 ATP6V0D1 CDC5L ARL2
SCP2 RACK1 MAP2K3 BCAP31 RAB5A GRIPAP1 SFT2D3 GOSR1 VTI1A POLD1 WASHC2A ANXA1 TNFAIP8 PIK3R1 STARD10 CALR HSPA1L UHRF1 RAB33B IQGAP3 RHOA HTT CSNK1A1 NAPG PKN2
RAB21 SCAMP2 ARHGEF10L SLC30A9 RAB17 SNX12 TMEM109 UNC93B1 DGKK CPNE3 ANXA11 GOPC EXOC4 SAR1A PLEKHA5 CLTA RTRAF ARL1 RAB2A AHNAK KIF5B CTNND1 STXBP3 ZWINT NRBP1
ERGIC3 PRKAB1 DYNC1LI2 KLC2 DYNC1H1 VAMP7 KCTD9 RAC1 IRF3 STX4 PTP4A1 SCARB2 XPO7 MAPRE1 TLN2 RRAS2 PRAF2 EIF2B3 HGS ATP6V0C TFRC PLEKHH1 STAT1 SWAP70 TRAF6
SEC61A1 RMND1 CDC42 SPECC1L SEPTIN9 GNAI3 ELMO3 ATP6V1B2 CISD2 RALA PLA2G4B ANXA3 RAN STK11 CHMP5 RAB6A VAMP3 KIF1A ERLIN2 URGCP PPP2CA LGR5 SHB RPS13 SEPTIN2
STAT3 TMED10 PLEKHF2 PFKP ANXA6 STEAP3 STX12 SNAP23 ATP6V1C1 SEC22B BLOC1S5 RAB5B ACTN4 PLEKHA7 CDK4 SNX2 COMMD3 DCD PHB2 ARHGDIA SNX3 MTOR SNX5 ATP6V1A EIF2S2
LAMP1 VPS16 RHOT2 DDX5 VASP SEPTIN11 USP8 MAPK1 WRNIP1 PLEC MAPKAPK3 XPOT CDIPT SCFD1 ARF1 ANXA4 SCAMP1 RPL28 IST1 SNX4 IQGAP2 EIF4E3 EXOC8 CFL1 RAB23
SMAD4 TM9SF1 SEPTIN14 CADPS2 CHP1 NSMCE3 GRB2 RAB11B GIGYF2 FNBP1L VPS4A BAZ1B TAGLN2 ADRB2 PRKCD SYK VAPB RABL3 SMC3 CCDC50 PDCD4 SNX1 TAP2 ATP6V1H SIGMAR1
VAT1 KHSRP USE1 MVP RAB8A STOML2 AP2A1 TJP2 LIN7C ARAP1 COPE TRRAP PPP5C PTPN1 EIF2S1 VPS28 AP2B1 CCT3 RABAC1 GOLGA2 RPL38 VAPA EPS8L2 ARHGAP35 SLC25A33
STX17 MYL6B EPS8 STX16 TRAPPC4 DDX3X TPX2 DDX17 RPS10 CREBBP VAC14 SNX13 OSBPL10 RSF1 MAD1L1 HNRNPL CHD3 RANBP1 AKT1S1 EIF2S3 ECSIT VAMP8 NTN1 ASPSCR1 RABEP1
STAM CSNK2A2 ARL4D RANGAP1 DCTN2 VPS4B EIF3E ZFPL1 DYNC1I2 SEC61B CASK EEF1A2 ARL6IP1 VAV2 MYO7B ATG5 ASAH1 ADAM10 NIBAN2 SNF8 VPS18 TCP1 SCAMP3 RAB43 NME4
CANX ILKAP SACM1L VPS51 ATM RANBP17 TRIM28 TEC AP1G1 MAP2K4 RUVBL1 VPS37B EXOC2 AGK ADRM1 ANXA7 CENPV

Link: http://www.ncbi.nlm.nih.gov/gene/1967
